Organism: Rattus norvegicus
Source: Gene Ontology annotations
Aspect: biological process
Evidence codes: IMP mutant phenotype; ISO sequence orthology

Genes annotated directly (2):
- Dyrk1a (dual specificity tyrosine phosphorylation regulated kinase 1A): involved in, IMP PMID:21273244
- Col14a1 (collagen type XIV alpha 1 chain): acts upstream of or within, ISO

Further genes annotated to more specific terms (35):
Rgs2 Yy1 Mir19b2 Pak1 Gsk3a Fdps Foxp1 Edn1 Ppara Pi16 Mtor Slc25a4 Pin1 Ddx39b Zfp418 G6pd Trip10 Rbm10 Cav3 Ep300 Nr3c1 Mir19b1 Mir451a Akap1 Sirt1
Ctdp1 Tomm70 Igf1 Hamp Rgs4 Ccn4 Akap6 Mir19a Parp2 Adrb1

GO term: regulation of cell growth involved in cardiac muscle cell development
Any process that modulates the rate, frequency, or extent of the growth of a cardiac muscle cell, where growth contributes to the progression of the cell over time from its initial formation to its mature state.
Identifier: GO:0061050
Parent terms: is a regulation of cell growth; is a regulation of cardiac muscle tissue growth
Regulates: regulates cell growth involved in cardiac muscle cell development
Child terms with annotated genes: positive regulation of cell growth involved in cardiac muscle cell development (19); negative regulation of cell growth involved in cardiac muscle cell development (16)
